Organism: Homo sapiens
Source: miEAA, NPInter mature

microRNAs (8):
hsa-miR-497-3p, hsa-miR-423-5p, hsa-miR-103a-2-5p, hsa-miR-424-5p, hsa-miR-16-1-3p, hsa-miR-15b-5p, hsa-miR-503-3p, hsa-miR-195-3p

microRNA set: CTD-2207O23.11
